# histone H3 acetyltransferase activity

Organism: Candida albicans SC5314
Source: Gene Ontology annotations
Aspect: molecular function
Evidence codes: IBA biological aspect of ancestor; IMP mutant phenotype; ISA sequence alignment

Catalysis of the reaction: acetyl-CoA + histone H3 = CoA + acetyl-histone H3.

Genes annotated directly (3):
- GCN5 (histone acetyltransferase): enables, IMP PMID:40795216; IMP PMID:25656079; IBA
- NGS1 (Ngs1p): enables, IMP PMID:27694804; IBA
- RTT109 (H3 histone acetyltransferase): enables, IMP PMID:20080646; ISA PMID:20080646

Further genes annotated to more specific terms (1):
ESA1

Identifier: GO:0010484
Synonyms: H3 histone acetylase activity; H3 histone acetyltransferase activity
Parent terms: is a histone acetyltransferase activity
Child terms with annotated genes: histone H3K56 acetyltransferase activity (1); histone H3K14 acetyltransferase activity (1); histone H3K9 acetyltransferase activity (1); histone H3K18 acetyltransferase activity (1); histone H3K4 acetyltransferase activity (1)
